# regulation of chorionic trophoblast cell proliferation (GO:1901382)

Organism: Homo sapiens
Source: miEAA, GO Annotations indirect mature

microRNAs (1):
hsa-miR-331-3p
